# autosomal dominant intellectual developmental disorder 42

Organism: Xenopus tropicalis
Source: Alliance of Genome Resources disease annotations
Evidence codes: IEA electronic annotation

An autosomal dominant intellectual developmental disorder that has material basis in an autosomal dominant mutation of the GNB1 gene on chromosome 1p36.33.

Associated genes (1):
- gnb1 (guanine nucleotide binding protein (G protein), beta polypeptide 1): implicated via orthology, IEA based on GNB1 (Hsa)

Identifier: DOID:0070072
Synonyms: autosomal dominant mental retardation 42; autosomal dominant non-syndromic intellectual disability 42; GLOBAL DEVELOPMENTAL DELAY-NEURO-OPHTHALMOLOGICAL ABNORMALITIES-SEIZURES-INTELLECTUAL DISABILITY SYNDROME; INTELLECTUAL DISABILITY, AUTOSOMAL DOMINANT 42; MRD42
Parent terms: is a autosomal dominant intellectual developmental disorder
